# cellular response to leptin stimulus

Organism: Bos taurus
Source: Gene Ontology annotations
Aspect: biological process
Evidence codes: IEA electronic annotation; ISS sequence or structural similarity

Any process that results in a change in state or activity of a cell (in terms of movement, secretion, enzyme production, gene expression, etc.) as a result of a leptin stimulus. Leptin is a hormone manufactured primarily in the adipocytes of white adipose tissue, and the level of circulating leptin is directly proportional to the total amount of fat in the body. It plays a key role in regulating energy intake and energy expenditure, including appetite and metabolism.

Genes annotated directly (5):
- INHBB (inhibin subunit beta B): involved in, IEA
- LEP (leptin): involved in, IEA; ISS
- NR4A3 (nuclear receptor subfamily 4 group A member 3): involved in, IEA
- PID1 (phosphotyrosine interaction domain containing 1): involved in, IEA
- STAT3 (signal transducer and activator of transcription 3): involved in, IEA; ISS

Further genes annotated to more specific terms (5):
BBS2, BBS4, LEPR, MKKS, SIRT1

Identifier: GO:0044320
Parent terms: is a cellular response to hormone stimulus; is a response to leptin
Child terms with annotated genes: leptin-mediated signaling pathway (7)
